Organism: Homo sapiens
Source: Gene Ontology annotations
Aspect: molecular function
Evidence codes: NAS non-traceable author statement

Complexes and other annotated entities (1):
- BUD23-TRM112 methyltransferase complex: enables, NAS PMID:25851604

GO term: rRNA (guanine-N7-)-methyltransferase activity
Catalysis of the reaction: S-adenosyl-L-methionine + rRNA = S-adenosyl-L-homocysteine + rRNA containing N7-methylguanine.
Identifier: GO:0070043
Parent terms: is a N-methyltransferase activity; is a rRNA (guanine) methyltransferase activity
